Organism: Homo sapiens
Source: miEAA, NPInter mature

microRNAs (16):
hsa-miR-125a-3p, hsa-miR-1299, hsa-miR-134-5p, hsa-miR-135b-5p, hsa-miR-19a-3p, hsa-miR-19b-1-5p, hsa-miR-216b-5p, hsa-miR-31-3p, hsa-miR-3118, hsa-miR-376a-3p, hsa-miR-376b-3p, hsa-miR-425-5p, hsa-miR-4271, hsa-miR-505-3p, hsa-miR-518c-3p, hsa-miR-934

microRNA set: VPS39
